Organism: Mus musculus
Source: Gene Ontology annotations
Aspect: biological process
Evidence codes: IBA biological aspect of ancestor; IDA direct assay; IEA electronic annotation; IEP expression pattern; IGI genetic interaction; IMP mutant phenotype; ISO sequence orthology

Genes annotated directly (43):
- a (nonagouti): acts upstream of or within, IMP PMID:17247639
- Ap3b1 (adaptor-related protein complex 3, beta 1 subunit): acts upstream of or within, IMP PMID:9931340
- Arcn1 (archain 1): acts upstream of or within, IMP (occurs in hair) PMID:20502676
- Atp7a (ATPase, copper transporting, alpha polypeptide): acts upstream of or within, IMP (occurs in hair) PMID:16338116; IMP (occurs in hair) PMID:1752214; IMP (occurs in hair) PMID:2473662; IMP (occurs in hair) PMID:4561716; 2 more
- Atrn (attractin): acts upstream of or within, IMP (occurs in hair) PMID:18064672 | involved in, ISO; IEA
- Bcl2 (B cell leukemia/lymphoma 2): involved in, IMP PMID:8402909
- Bloc1s3 (biogenesis of lysosomal organelles complex-1, subunit 3): acts upstream of or within, IMP PMID:15265785; IMP PMID:2513223; IMP (occurs in hair) PMID:4031470; IMP PMID:7089489 | involved in, IEA; ISO
- Bloc1s6 (biogenesis of lysosomal organelles complex-1, subunit 6, pallidin): acts upstream of or within, IMP PMID:2379821; IMP PMID:7089489 | involved in, IMP PMID:25178411
- Cd63 (CD63 antigen): involved in, IMP PMID:21962903
- Cited1 (Cbp/p300-interacting transactivator with Glu/Asp-rich carboxy-terminal domain 1): involved in, IDA PMID:11434569; IEP PMID:8901575; IEA
- Dct (dopachrome tautomerase): acts upstream of or within, IMP PMID:1537334
- Dock7 (dedicator of cytokinesis 7): acts upstream of or within, IMP PMID:2379821
- Drd2 (dopamine receptor D2): acts upstream of or within, IMP (occurs in hair) PMID:9140068
- Eda (ectodysplasin-A): acts upstream of or within, IMP (occurs in hair) PMID:4561716
- Edar (ectodysplasin-A receptor): acts upstream of or within, IMP (occurs in hair) PMID:544312
- Ednrb (endothelin receptor type B): acts upstream of or within, IMP PMID:2379821 | involved in, ISO; IEA
- En1 (engrailed 1): acts upstream of or within, IMP (occurs in foot skin) PMID:9362463
- Fig4 (FIG4 phosphoinositide 5-phosphatase): acts upstream of or within, IMP PMID:17572665; IMP PMID:22028665
- Hps1 (HPS1, biogenesis of lysosomal organelles complex 3 subunit 1): acts upstream of or within, IMP PMID:2379821; IMP PMID:7089489
- Hps3 (HPS3, biogenesis of lysosomal organelles complex 2 subunit 1): acts upstream of or within, IMP PMID:2379821 | involved in, IBA
- Hps5 (HPS5, biogenesis of lysosomal organelles complex 2 subunit 2): acts upstream of or within, IMP PMID:2379821
- Hps6 (HPS6, biogenesis of lysosomal organelles complex 2 subunit 3): acts upstream of or within, IMP PMID:15265785; IMP PMID:17247639; IMP PMID:2379821
- Kit (Kit proto-oncogene receptor tyrosine kinase): acts upstream of or within, IGI with Nf1 PMID:10620616 | involved in, IMP PMID:15067126
- Krt76 (keratin 76): acts upstream of or within, IMP PMID:25340873
- Lyst (lysosomal trafficking regulator): acts upstream of or within, IMP PMID:13943454; IMP PMID:2513223; IMP (occurs in hair) PMID:4031470; IMP PMID:7089489 | involved in, IBA; ISO; IEA
- Mitf (melanogenesis associated transcription factor): acts upstream of or within, IGI with Bcl2 (occurs in melanocyte) PMID:12086670; IMP (occurs in hair) PMID:12086670; IMP PMID:2379821
- Mlph (melanophilin): acts upstream of or within, IMP PMID:17247639; IMP PMID:2379821 | involved in, IBA
- Mreg (melanoregulin): acts upstream of or within, IMP PMID:2379821; IMP PMID:3141922; IMP PMID:7828830
- Myc (Myc proto-oncogene, bHLH transcription factor): acts upstream of or within, IMP PMID:17523175
- Myo5a (myosin VA): acts upstream of or within, IMP PMID:13880466; IMP PMID:17247639; IMP PMID:2379821; IMP (occurs in epidermis) PMID:24721909; 10 more | involved in, IEA
- Mysm1 (myb-like, SWIRM and MPN domains 1): acts upstream of or within, IMP PMID:25340873
- Nf1 (neurofibromin 1): acts upstream of or within, IMP (occurs in skin) PMID:10594763; IGI with Kit PMID:10620616; IMP (occurs in skin) PMID:10844550
- Oca2 (oculocutaneous albinism II): acts upstream of or within, IMP PMID:13943454; IMP PMID:17247639; IMP PMID:2379821; IMP PMID:9548375
- Rab27a (RAB27A, member RAS oncogene family): acts upstream of or within, IMP PMID:2379821
- Rack1 (receptor for activated C kinase 1): acts upstream of or within, IMP PMID:23212600
- Recql4 (RecQ protein-like 4): acts upstream of or within, IMP (occurs in tail skin) PMID:15703196
- Snai2 (snail family zinc finger 2): involved in, IMP PMID:12444107; IEA; ISO
- Sparc (secreted acidic cysteine rich glycoprotein): acts upstream of or within, IMP PMID:25340873
- Szt2 (SZT2 subunit of KICSTOR complex): acts upstream of or within, IMP (occurs in hair) PMID:19624305
- Tyr (tyrosinase): acts upstream of or within, IMP PMID:13880466; IMP PMID:17247639; IMP PMID:9548375 | involved in, IBA; ISO; IEA
- Tyrp1 (tyrosinase-related protein 1): acts upstream of or within, IMP PMID:13880466; IMP PMID:17247639; IMP PMID:2379821
- Vangl1 (VANGL planar cell polarity 1): acts upstream of or within, IMP PMID:25340873
- Vps33a (VPS33A CORVET/HOPS core subunit): acts upstream of or within, IMP PMID:4777306

Further genes annotated to more specific terms (69):
- Snapin (SNAP-associated protein)
- Ap3m1 (adaptor-related protein complex 3, mu 1 subunit)
- Gnaq (guanine nucleotide binding protein, alpha q polypeptide)
- Rab11b (RAB11B, member RAS oncogene family)
- Ap1m1 (adaptor-related protein complex AP-1, mu subunit 1)
- Ap3s1 (adaptor-related protein complex 3, sigma 1 subunit)
- Ankrd27 (ankyrin repeat domain 27)
- Pomc (pro-opiomelanocortin-alpha)
- Bace2 (beta-site APP-cleaving enzyme 2)
- Grk3 (G protein-coupled receptor kinase 3)
- Adamts9 (ADAM metallopeptidase with thrombospondin type 1 motif 9)
- Dctn1 (dynactin 1)
- Bcl2l11 (BCL2 like 11)
- Enpp1 (ectonucleotide pyrophosphatase/phosphodiesterase 1)
- Gpr143 (G protein-coupled receptor 143)
- Ednra (endothelin receptor type A)
- Shroom3 (shroom family member 3)
- Gabrb3 (GABRB3, gamma-aminobutyric acid type A receptor subunit beta 3)
- Slc24a5 (solute carrier family 24, member 5)
- Pax3 (paired box 3)
- Ap1s3 (adaptor-related protein complex AP-1, sigma 3)
- Ap3s2 (adaptor-related protein complex 3, sigma 2 subunit)
- Gna11 (guanine nucleotide binding protein, alpha 11)
- Gli3 (GLI-Kruppel family member GLI3)
- Ap1g1 (adaptor protein complex AP-1, gamma 1 subunit)
- Adamts20 (ADAM metallopeptidase with thrombospondin type 1 motif 20)
- Apoe (apolipoprotein E)
- Krtap21-1 (keratin associated protein 21-1)
- Opn3 (opsin 3)
- Or51e2 (olfactory receptor family 51 subfamily E member 2)
- Abcc1 (ATP-binding cassette, sub-family C member 1)
- Vps33b (vacuolar protein sorting 33B)
- Pmel (premelanosome protein)
- Ap1s1 (adaptor protein complex AP-1, sigma 1)
- Map2k1 (mitogen-activated protein kinase kinase 1)
- Bloc1s5 (biogenesis of lysosomal organelles complex-1, subunit 5, muted)
- Gna14 (guanine nucleotide binding protein, alpha 14)
- Bloc1s2 (biogenesis of lysosomal organelles complex-1, subunit 2)
- Sox10 (SRY (sex determining region Y)-box 10)
- Edn3 (endothelin 3)
- Ugt1a1 (UDP glucuronosyltransferase 1 family, polypeptide A1)
- Lrmda (leucine rich melanocyte differentiation associated)
- Rab17 (RAB17, member RAS oncogene family)
- Ap1s2 (adaptor-related protein complex 1, sigma 2 subunit)
- Kif13a (kinesin family member 13A)
- Abcb6 (ATP-binding cassette, sub-family B member 6)
- Zic2 (zinc finger protein of the cerebellum 2)
- Dtnbp1 (dystrobrevin binding protein 1)
- Slc45a2 (solute carrier family 45, member 2)
- Dctn2 (dynactin 2)
- Myo7a (myosin VIIA)
- Rab1a (RAB1A, member RAS oncogene family)
- Hps4 (HPS4, biogenesis of lysosomal organelles complex 3 subunit 2)
- Tbx2 (T-box 2)
- Rab11a (RAB11A, member RAS oncogene family)
- Sod2 (superoxide dismutase 2, mitochondrial)
- Pikfyve (phosphoinositide kinase, FYVE type zinc finger containing)
- Rab32 (RAB32, member RAS oncogene family)
- Shroom2 (shroom family member 2)
- Rab38 (RAB38, member RAS oncogene family)
- Vhl (von Hippel-Lindau tumor suppressor)
- Atp6ap2 (ATPase, H+ transporting, lysosomal accessory protein 2)
- Ap1b1 (adaptor protein complex AP-1, beta 1 subunit)
- Mfsd12 (major facilitator superfamily domain containing 12)
- Mef2c (myocyte enhancer factor 2C)
- Bloc1s4 (biogenesis of lysosomal organelles complex-1, subunit 4, cappuccino)
- Bloc1s1 (biogenesis of lysosomal organelles complex-1, subunit 1)
- Ap3d1 (adaptor-related protein complex 3, delta 1 subunit)
- Zeb2 (zinc finger E-box binding homeobox 2)

GO term: pigmentation
The accumulation of pigment in an organism, tissue or cell, either by increased deposition or by increased number of cells.
Identifier: GO:0043473
Parent terms: is a biological_process
Child terms with annotated genes: cellular pigmentation (59); pigment metabolic process involved in pigmentation (3); pigment accumulation (16); developmental pigmentation (53)
